Phenotype: retina fibrosis
Species: Mus musculus
Database: Mouse Genome Informatics, Mammalian Phenotype annotations of single-gene genotypes
Description: invasion of fibrous connective tissue into the retina, often resulting from inflammation or injury
Identifier: MP:0006186
Synonyms: retinal fibrosis
Parent terms: is a abnormal retina morphology

Genes whose perturbation gives this phenotype (1):
- Pdgfb (platelet derived growth factor subunit B): Pdgfb<tm3.1Cbet>/Pdgfb<tm3.1Cbet> PMID:12897053
